Organism: Homo sapiens
Source: Enrichr library Reactome 2022
Set type: genes taking part in a curated pathway
Resource: https://reactome.org/download-data

Genes (11):
IRS1, IRS2, JAK2, LEP, LEPROT, PTPN11, SH2B1, SOCS3, STAT3, STAT5A, STAT5B

Gene set: Signaling By Leptin R-HSA-2586552
